# Taenia tecta, ventral part

Organism: Mus musculus
Source: Enrichr library Allen Brain Atlas
Set type: genes expressed above or below the brain average in a brain structure
Resource: http://www.brain-map.org/

Up-regulated or higher (301):
Rapgef6, C16ORF95, Nlrp9b, Hus1, Usp37, Prph2, Or10w1, Aldh3a1, Pde4b, Fth1, Zfp786, Golga4, Sap18, Pon3, Gabpa, Myh7, Psma8, Lgr6, Rtl3, Ehmt1, Tatdn3, Gpr65, Cacna2d4, Rarb, Pdcd5,
Prpf3, Cdhr1, Trat1, Lrrc63, Fgf8, Gprc5a, Prpsap1, Fgf23, Fezf1, Nfatc2ip, Afm, Gjb4, Kif26a, Ly9, Fuca2, Lypd4, Lyzl1, Emp1, Srd5a1, Guf1, Gdf15, Irag2, Has2, Dusp2, Slc6a13,
Pglyrp3, Mtap, Tnfaip2, ZNF729, Lipt1, Siglec1, Plekha2, Zfp90, Pkp4, Inhba, Slfnl1, Krt14, Nr5a1, Gtf2h1, Asb7, Sim1, Slc13a1, Rasa2, Clec7a, Fabp4, Ndst4, Tfpi2, Ormdl1, Cnih2, Wnt5b,
Or10a2, Vav1, Baiap2l2, Pola1, Slc13a5, Kank3, Gkn1, Drd1, Atad2, Cct6b, Tex22, Rab44, Rab39b, Fcer1g, Mas1, Zic5, Tmem40, Chaf1b, Wnt7b, Casr, Fam3c, Lrrc10, Ppara, Rnf183, Ccl5,
Abcc6, Nr0b1, Tslp, Rhag, Plac1, Arl13a, Tead4, Hoxa10, Igdcc3, Sec61b, Fgfbp1, Acot4, STRA13, Slc30a10, Rpp40, Mettl5, Ptprh, Prap1, Susd5, Wbp2nl, Derl3, Kti12, Igsf1, Sall1, Hes1,
Rala, Cox15, Fbln2, Ptprg, Nr0b2, Tbx2, Mb, Gabrr2, Neurog2, Ldlrad3, Rad51c, Tshr, Gnpda2, Eomes, Uba7, Fastkd5, Lypd3, Figla, Gng4, Setdb2, Sytl4, Cxcl2, Btbd16, Epor, Abhd15,
Lyzl4, Npc1l1, Gpr35, Pdgfc, Esyt3, Thap7, Il1rl2, Slc12a1, Or1b1, Cdh16, Pck1, Ccnj, Atpaf2, Aqp8, Cradd, Trps1, Nudt16, Pcdhb5, Ftmt, Ftsj3, Prr15l, Tmprss11f, Tmem161b, Nrtn, Fzd10,
Zfr, Ism1, Spata19, Bard1, Lonrf3, Znhit2, Dsc2, OR7C1, Gdpd3, Prg3, OR1L6, Tbc1d14, Slc25a21, Sh3tc1, Gstcd, Zfyve26, Vsig2, Naglu, Marveld1, Adamts18, Bmp8a, Gfer, Ipo13, Itln1, Galns,
Actl6a, Or4k1, Nr1h4, Hscb, Nphs2, Sox17, LTO1, Galnt4, Kctd19, Pcmtd1, Usp21, Ugt2a1, Serpina12, Clec1a, Tcf21, Efna4, Cngb3, Slc13a2, Sit1, Prrt4, Spata22, Cpne3, Myo1g, Ube2g2, Setbp1,
TAS2R10, Gabrr1, Slc60a1, Ccdc27, Ankrd1, Agbl3, Dpp4, Csn2, Map3k10, Zkscan5, Igbp1, Abcg2, Socs3, Shc4, Mrm2, Dnajb9, C1d, Mmp21, Slc6a6, Col4a2, Fer1l5, Dntt, Btla, Tcf15, Clec1b,
Snapc2, Tubgcp4, Tmem240, Gpat2, Retn, Ptpn1, Wnt2, Otx1, Dedd, C17ORF58, Ankrd28, Or1q1, Galc, Rapsn, Nsun6, Dpys, OR1I1, Snta1, Gstm1, Kbtbd12, Tbc1d8b, Chd1l, Slc5a11, Pik3c2a, Entpd8,
ZNF189, Crisp2, Pstpip1, Ap1m2, ZNF43, Nemp2, Tbc1d10c, Ms4a3, Alg14, Zscan12, Asb15, Tmc1, Sigirr, Xpc, Pnpla5, KIAA0391, Il5, Filip1, Krt15, Lama4, Tmem181a, Nfkb1, C19ORF24, Aph1a, Slc22a14,
Map2k2

Down-regulated or lower (300):
Acox2, Chrac1, Kremen2, Clasp1, Mylk3, Fntb, Ofd1, TCTE3, Sh2d3c, Elovl2, Cxcr6, Unc119b, Sp1, Cd55, Arsk, Stard10, Akap12, Ank1, Maea, Mrm1, Nudt5, Tcea1, Mid1ip1, Stag3, Col15a1,
Sntn, Taf1c, Ly75, Dtx3l, Angptl6, Cript, Mrgprf, Lrguk, Hmx3, Ptchd3, Pirb, Atic, Itih3, Pfkfb1, Mrgprx2, Anks1, Kcnj12, Plekha8, Cables1, Rcbtb1, Kcng4, Trpa1, Acsm5, Timp4, Acaca,
Inpp5d, Mrpl22, Tmem167, Fzd9, Rtel1, Mtss2, Pkib, Aspa, Ubap1, Glb1, Dap3, C2cd3, Tsc22d4, Sfxn4, Agrp, Utp11, Ache, Nqo2, Plcxd2, Cop1, Cpa2, Cenpw, Ate1, Slc9a7, Scel,
Otx2, Gpc5, Gjc3, Dab2, Ephb2, Fam107b, ZNF502, Slc22a5, Eci2, Wdr59, Lsamp, Fcrl1, Slc17a3, Hus1b, Fzd7, Pard3b, Znhit6, Epha1, Spa17, Spg7, Rgs16, Chst3, Itprid1, Evx2, Abcc2,
Fam149a, Hipk4, Emb, Styk1, Slain1, Ifitm5, Nfic, Cdh22, Trim17, Mme, Il6st, Hmgcll1, Mlx, Pnpla7, Wdr89, Pgm3, Apaf1, Rbms3, Sftpd, Satl1, Zfp326, Pdilt, Slc16a1, F2r, Map3k6,
Ap1s2, Triobp, Ugdh, Nxt2, Rdm1, Arl6ip4, Spc24, Gss, Naa50, Ido1, Trim72, Chchd7, Cstb, Unc5cl, Cdh20, Dnajc12, Hal, Ttc21a, A1bg, Trappc4, Acly, Rab8a, Rimklb, Pgp, Dgcr2,
Pard6a, Acadl, Adipor2, Ccdc82, Guca2a, Washc3, Tmed1, Chst8, Bcl2l14, Dppa5a, Nhej1, Slc1a6, Alkbh2, Pttg1, Numa1, Map3k15, Urb2, Agtr2, Rab9b, Aen, Slc7a10, Sparc, Pmel, Poli, P2rx4,
Rpgrip1l, Spats2l, Etfrf1, Sh2b2, Met, Pdcd2, CYP4A22, Cldn14, Clcn5, Yipf2, Txndc8, Angptl1, C2cd4a, Klhdc10, Cfap57, Gria4, Il9r, Plcd1, Fam167b, Nudt12, Trappc3, Hectd3, Ogg1, Nrn1l, Gtf2a1l,
Smc2, Tcap, Uncx, Wscd1, Aldoc, Aifm2, Fnbp1, Tmem134, Lepr, Klrd1, Il10ra, Dtl, Fggy, Pkp2, Trmt112, Tmc3, Pram1, Itpr2, Wtap, Ptpmt1, Hspa12b, Il12b, Siae, Clcn6, Ankrd55,
Mex3a, Eml3, Rgs10, SERHL2, Slc24a1, Pklr, Fdxacb1, Zcchc2, Sncg, Ddx51, Atg2a, Foxj1, Abcg8, Ankrd24, R3hdml, Kctd18, Pacs2, Hes6, Hsd17b11, Il20, Pcdh7, Vma12, Rpl27, Sstr5, Hsd11b2,
Adsl, Dennd1b, Tyw1, Gpld1, Amy2b, Nat2, Zhx3, Elovl1, Prr5l, Spata4, Psd4, Htra2, Krt18, Osbpl9, Samd11, Ltbp3, Prss36, Slc11a1, Zfp512, Cytl1, Saxo6, Pcdhb3, Arhgef40, Slc17a6, Pola2,
Hgd, Tlr3, Als2cl, Rgs17, Trim59, Taf4b, Dixdc1, Taok2, Dcps, Grb10, Cdnf, Plcb4, KIAA1024L, Loxl2, Poglut1, Dmrta1, Optn, Pofut1, Slc10a6, Il7r, Atmin, Tspan2, UTP14C, Pepd, Cbln1
